# macular corneal dystrophy

Organism: Danio rerio
Source: Alliance of Genome Resources disease annotations
Evidence codes: IEA electronic annotation; TAS traceable author statement

A corneal dystrophy that is characterized by corneal haze, bilateral loss of vision, eventually necessitating corneal transplantation resulting from progressive punctate opacities in the cornea.

Associated genes (1):
- chst6 (carbohydrate sulfotransferase 6): implicated, TAS (ibg3) PMID:39642091; TAS (ibg1) PMID:39642091; TAS (ibg2) PMID:39642091 | implicated via orthology, IEA based on CHST6 (Hsa)

Identifier: DOID:2565
Synonyms: corneal dystrophy, macular type; corneal macular dystrophies; Fehr corneal dystrophy; Groenouw type II corneal dystrophy; MCD
Parent terms: is a stromal dystrophy
